negative regulation of arginine catabolic process
Gallus gallus, Gene Ontology annotations

Any process that stops, prevents or reduces the frequency, rate or extent of arginine catabolic process.

Identifier: GO:1900082
Synonyms: down regulation of arginine breakdown; down regulation of arginine catabolic process; down regulation of arginine catabolism; down regulation of arginine degradation; down-regulation of arginine breakdown; down-regulation of arginine catabolic process
Parent terms: is a negative regulation of amine catabolic process; is a negative regulation of amino acid metabolic process; is a negative regulation of small molecule metabolic process; is a regulation of arginine catabolic process
Regulates: negatively regulates L-arginine catabolic process
Aspect: biological process
Evidence codes: IEA electronic annotation

Genes annotated directly (1):
- ATP2B4 (ATPase plasma membrane Ca2+ transporting 4): involved in, IEA
